nuclear pore inner ring
Macaca mulatta, Gene Ontology annotations

A subcomplex of the nuclear pore complex (NPC) that forms the inner rings of the core scaffold, a lattice-like structure that gives the NPC its shape and strength. In S. cerevisiae, the two inner rings are each composed of Nup192p, Nup188p, Nup170p and Nup157p. In vertebrates, the two inner rings are each composed of Nup205, Nup188 and Nup155. Components are arranged in 8-fold symmetrical 'spokes' around the central transport channel. A single 'spoke', can be isolated and is sometimes referred to as the Nup170 complex.

Identifier: GO:0044611
Synonyms: Nup170 complex
Parent terms: is a nuclear protein-containing complex; part of nuclear pore
Aspect: cellular component
Evidence codes: IBA biological aspect of ancestor

Genes annotated directly (3):
- NUP155 (nucleoporin 155): part of, IBA
- NUP188 (nucleoporin 188): part of, IBA
- NUP205 (nucleoporin 205): part of, IBA
